Organism: Mus musculus
Source: miEAA, GO Annotations indirect mature

microRNAs (15):
mmu-let-7b-5p, mmu-miR-125b-1-3p, mmu-miR-216a-5p, mmu-miR-223-3p, mmu-miR-297a-5p, mmu-miR-297b-5p, mmu-miR-297c-5p, mmu-miR-448-3p, mmu-miR-466f-3p, mmu-miR-467f, mmu-miR-669f-3p, mmu-miR-669h-3p, mmu-miR-669i, mmu-miR-669j, mmu-miR-669k-3p

microRNA set: type 1 metabotropic glutamate receptor binding (GO:0031798)
